Colon_Allen08_357genes
Homo sapiens, GeneSigDB

Supplementary Table 2: List showing those genes that are acutely induced following SN38 treatment over time in the parental cells. Genes have been normalised and filtered as stated in the materials and methods. All data are displayed as log2

Tissue: Colon
Study organism: Human
Platform: affy_U133Plus2
Source paper: PMID 18927307, tableS21

Genes (260):
RP11-368J21.2, ANXA13, ITGA2, ZBTB14, TPMT, IFI6, PIGW, ENO1, SMU1, ZDHHC21, UBE2J2, SLC30A1, SETD1B, COPA, POGZ, RHOU, PAX7, THEM4, TRIB2, CTC-358I24.1, ZNF574, CDC42BPA, SNOU13, RP11-113K21.5, PPP4R3B,
SENP6, MBNL1, DEDD, GART, PAM, ANKRD17, RP11-322M19.1, DMAC2L, SIM2, GLRX3, NUP153, CXCL12, RBPJ, DPH6, PAG1, CTH, THNSL1, ARHGEF39, EPPK1, WNT16, POLK, CNNM2, MIR568, ULBP2, DENR,
SAMD9, ARHGEF12, XRCC5, FTO, CTD-2314B22.3, CPE, SMCHD1, COL4A4, PTPRG, PLEKHA5, CRIM1, GPATCH4, SMURF1, FYB1, LTAP1, GJA1, CDK6, FARSB, TPPP, PHLDA1, SETD5, FABP6, ATRX, PDLIM5, REPS1,
AMIGO2, INSIG1, SGK1, PTP4A1, CTBP2, CD47, MAP4K3, PAX5, ADI1, ACACA, DDHD1, PITPNB, GNA13, YAF2, DIP2A, EXOC4, PRKAA1, WSB1, IMMP2L, RP11-258A12.3, ZSCAN31, Y_RNA, SLX4IP, DPH2, MPP7,
IFITM1, MCCC2, ING3, SGO2, CEP290, MARCHF6, AL589743.1, SYDE2, AC091271.2, NBPF1, AP2B1, AC139495.1, NCOR1, ABCC1, PPP3CA, SEMA3C, ARID2, FN1, SNRPA1, MCL1, TRMT13, BTBD3, KRIT1, AP000525.8, CABIN1,
ABHD13, TOMM20, SMAD3, LOXL3, BCR, PPM1K, SNORA74A, MATN2, DESI2, ZBTB20, FAM3C, BOD1L1, CDON, CSH2, DENND1B, MDN1, CLGN, SCAF4, MBP, TMEM123, AGT, VPS4A, DLG1, PTK2, RECK,
ATL2, H4C3, HLA-DRB1, DLX4, HNRNPA1, TRIM9, MKX, USP24, ANKRD28, CACNA1I, GGT1, TGFBI, FGF9, CEP295, CCNG2, NSF, ALB, LPCAT1, ZNRF1, RAD51B, DST, ARF1, TP53INP1, CREBBP, PPM1D,
PLAT, RP11-453F18__B.1, GK, GPATCH2L, DEPDC1B, KIAA0040, HLA-DRB3, DHFR2, SAMHD1, KLF4, SLC19A1, PNRC1, KHDRBS1, ULK4, MRPS30, KIF14, UBE2E3, ZNF668, IGHG1, CENPE, ZNF207, MIR17HG, ADAM19, PAN3, CCT6A2P,
LBH, USP6, MYH10, OPHN1, STK4, CDH4, RASA1, ARSB, G2E3, NQO1, XPO7, HECTD2, HS3ST3B1, THRAP3, COL13A1, CEP192, NUSAP1, RP3-406P24.1, SYT1, CUL4A, TFCP2, DLC1, WAPL, PGM2L1, WASHC4,
UGGT2, AC108488.3, ZCCHC12, RBM24, DGCR8, VTI1A, TRIM4, TFRC, FAM219A, N4BP1, DCTN2, WASL, TFPI, FUS, KAT2B, SLC25A21, SCD5, TMEM131L, TRIB1, EREG, HYPK, SP1, TCF12, HNRNPDL, FTX,
MTHFD1L, HCFC1, HELLS, TCF7L2, MALAT1, ZC3HAV1, FRMD5, ARL4C, DAGLB, BAMBI
